cytokine production involved in immune response (GO:0002367)
Mus musculus, miEAA, GO Annotations indirect mature

microRNAs (5):
- mmu-miR-1193-3p
- mmu-miR-27a-3p
- mmu-miR-155-5p
- mmu-miR-27b-3p
- mmu-miR-128-3p
